Organism: Homo sapiens
Source: GenCC gene-disease validity submissions

Genes (4):
- SDHA (succinate dehydrogenase complex flavoprotein subunit A): supportive (autosomal recessive, Orphanet) PMID:22972948
- SDHAF1 (succinate dehydrogenase complex assembly factor 1): moderate (autosomal recessive, Ambry Genetics); supportive (autosomal recessive, Orphanet) PMID:19465911
- SDHB (succinate dehydrogenase complex iron sulfur subunit B): supportive (autosomal recessive, Orphanet) PMID:22972948
- SDHD (succinate dehydrogenase complex subunit D): moderate (autosomal recessive, Ambry Genetics); supportive (autosomal recessive, Orphanet) PMID:24367056

Disease: mitochondrial complex II deficiency
Identifier: MONDO:0009641
